Organism: Mus musculus
Source: Mouse Genome Informatics, Mammalian Phenotype annotations of single-gene genotypes

Genes whose perturbation gives this phenotype (17):
- Chd7 (chromodomain helicase DNA binding protein 7): Chd7<Coa1>/Chd7<+> PMID:22658483
- Chtop (chromatin target of PRMT1): Chtop<tm1a(EUCOMM)Wtsi>/Chtop<tm1a(EUCOMM)Wtsi>
- Csk (c-src tyrosine kinase): Csk<tm2Sia>/Csk<tm2Sia> PMID:8513497
- Dhx35 (DEAH-box helicase 35): Dhx35<tm1b(EUCOMM)Wtsi>/Dhx35<tm1b(EUCOMM)Wtsi>
- Fgf8 (fibroblast growth factor 8): Fgf8<tm1.1Mrt>/Fgf8<tm1.1Mrt> PMID:9462741
- Gli3 (GLI-Kruppel family member GLI3): Gli3<Pdn>/Gli3<Pdn> PMID:2323034; Gli3<Xt>/Gli3<Xt> PMID:7976186; Gli3<Xt>/Gli3<Xt> PMID:6049666
- Lrp2 (low density lipoprotein receptor-related protein 2): Lrp2<tm1Her>/Lrp2<tm1Her> PMID:8710893
- Ncoa6 (nuclear receptor coactivator 6): Ncoa6<tm1Pera>/Ncoa6<tm1Pera> PMID:12556486
- Ndst1 (N-deacetylase/N-sulfotransferase (heparan glucosaminyl) 1): Ndst1<tm1.1Grob>/Ndst1<tm1.1Grob> PMID:16020517
- Nosip (nitric oxide synthase interacting protein): Nosip<Gt(OST138992)Lex>/Nosip<Gt(OST138992)Lex> PMID:25546391
- Otx2 (orthodenticle homeobox 2): Otx2<tm1Sia>/Otx2<+> PMID:7590242; Otx2<tm2(Otx1)Sia>/Otx2<tm2(Otx1)Sia> PMID:9895322
- Pax6 (paired box 6): Pax6<tm1Pgr>/Pax6<tm1Pgr> PMID:9163426; Pax6<Sey>/Pax6<Sey> PMID:3794606
- Pgap1 (post-GPI attachment to proteins 1): Pgap1<tm1Osb>/Pgap1<tm1Osb> PMID:17711852
- Phgdh (3-phosphoglycerate dehydrogenase): Phgdh<tm1.1Shfu>/Phgdh<tm1.1Shfu> PMID:14645240
- Psph (phosphoserine phosphatase): Psph<tm1a(EUCOMM)Hmgu>/Psph<tm1a(EUCOMM)Hmgu>
- Rpgrip1l (Rpgrip1-like): Rpgrip1l<tm1Urt>/Rpgrip1l<tm1Urt> PMID:17558409; Rpgrip1l<tm1a(EUCOMM)Wtsi>/Rpgrip1l<tm1a(EUCOMM)Wtsi>
- Ttc21b (tetratricopeptide repeat domain 21B): Ttc21b<aln>/Ttc21b<aln> PMID:11818962; Ttc21b<aln>/Ttc21b<aln> PMID:31730647

Phenotype: absent olfactory bulb
absence of the forebrain region that coordinates neuronal signaling involved in the perception of smell; it receives input from the sensory neurons and outputs to the olfactory cortex
Identifier: MP:0003451
Parent terms: is a abnormal olfactory bulb morphology
